# diphthine-ammonia ligase activity

Organism: Homo sapiens
Source: Gene Ontology annotations
Aspect: molecular function
Evidence codes: EXP inferred from experiment; IBA biological aspect of ancestor; IEA electronic annotation; TAS traceable author statement

Catalysis of the reaction: ATP + diphthine + NH4 = ADP + diphthamide + H+ + phosphate.

Genes annotated directly (1):
- DPH6 (diphthamine biosynthesis 6): enables, EXP PMID:23169644; TAS PMID:23169644; IEA; IBA

Identifier: GO:0017178
Parent terms: is a acid-ammonia (or amide) ligase activity
